cryptophthalmia
Homo sapiens, Rat Genome Database disease ontology annotations

A physical disorder characterized by ocular dysplasia with eyelid malformation.

Identifier: DOID:0111716
Synonyms: cryptophthalmos
Parent terms: is a physical disorder; is a eyelid disease; is a Eye Abnormalities
Child terms with annotated genes: Fraser syndrome (17); isolated cryptophthalmia (2)
Evidence codes: IAGP association of genotype and phenotype

Genes annotated directly (1):
- FREM2 (FRAS1 related extracellular matrix 2): IAGP from ClinVar PMID:18203166; IAGP from ClinVar PMID:25741868

Further genes annotated to more specific terms (16):
ADAMTS14, AIPL1, BCLAF1, BORCS6, FRAS1, FREM1, GNB5, GRIP1, LSM10, MED23, MPC1, MYO18B, ODAD1, TLCD3A, WDR81, ZXDA
